microRNA set: NIT1
Species: Homo sapiens
Database: miEAA, miRTarBase mature

microRNAs (1):
- hsa-miR-224-5p
